# GCFC2 (GC-rich sequence DNA-binding factor 2)

Organism: Homo sapiens
Source: RegNetwork

Targets (1):
ATXN1
